Organism: Homo sapiens
Source: miEAA, NPInter mature

microRNAs (68):
hsa-miR-543, hsa-miR-378h, hsa-miR-6835-3p, hsa-miR-130b-3p, hsa-miR-3666, hsa-miR-216a-3p, hsa-miR-144-3p, hsa-miR-4735-5p, hsa-miR-28-3p, hsa-miR-367-3p, hsa-miR-506-3p, hsa-miR-378a-5p, hsa-miR-1197, hsa-miR-495-3p, hsa-miR-190a-5p, hsa-miR-18a-3p, hsa-miR-519d-3p, hsa-miR-422a, hsa-miR-299-3p, hsa-miR-5688, hsa-miR-92a-1-5p, hsa-miR-526b-3p, hsa-miR-4644, hsa-miR-33a-3p, hsa-miR-502-5p,
hsa-miR-146b-5p, hsa-miR-7-2-3p, hsa-miR-424-5p, hsa-miR-1306-3p, hsa-miR-378i, hsa-miR-450a-1-3p, hsa-miR-92b-3p, hsa-miR-378c, hsa-miR-33b-3p, hsa-miR-18b-5p, hsa-miR-138-2-3p, hsa-miR-96-5p, hsa-miR-338-3p, hsa-miR-384, hsa-miR-7153-5p, hsa-miR-370-3p, hsa-miR-378e, hsa-miR-449a, hsa-miR-146a-3p, hsa-miR-133b, hsa-miR-186-3p, hsa-miR-655-3p, hsa-miR-129-5p, hsa-miR-1271-3p, hsa-miR-3681-3p,
hsa-miR-378b, hsa-miR-217-5p, hsa-miR-1224-3p, hsa-miR-100-5p, hsa-miR-25-3p, hsa-miR-371a-3p, hsa-miR-378d, hsa-miR-363-5p, hsa-miR-378f, hsa-miR-103a-2-5p, hsa-miR-501-3p, hsa-miR-382-5p, hsa-miR-449b-3p, hsa-miR-136-3p, hsa-miR-365b-3p, hsa-miR-365a-3p, hsa-miR-182-3p, hsa-miR-493-5p

microRNA set: NONHSAG048962
